ESRRA (estrogen related receptor alpha)
Homo sapiens, ChEA3 tissue library, breast

Content: genes co-expressed with the factor in samples of this tissue

Co-expressed genes (300):
SLC25A6, IGKV2-23, RP11-388G3.1, RP4-633H17.2, PYDC2, OR51M1, POTEA, IGHV1-12, FAM90A21P, MESTP2, RP1-281E18.1, RPS21P8, FAM90A7, GU182357.6, IGLV7-35, TFPT, IGHV1OR16-3, PCDH8P1, CPLX3, REXO1L4P, RP11-468N14.5, KRTAP2-5P, IGKV2D-23, RP11-956A19.1, RPP40P1,
B3GNT2P1, MKNK2P1, AC009237.5, SPA17P1, RP11-266I3.8, CHEK2P5, RP11-502M1.1, AC004754.3, RP11-399L7.3, MED28P5, RP5-945F2.1, GPR156, RP11-324J13.1, CTD-2302A16.2, RPS26P35, NPS, RPS27P12, OR3D1P, TUBB4BP4, CFL1P2, NCAPD2P1, SETD6P1, RPS5P7, RP11-170L3.5, ENPP7P14,
MAP1LC3P, RP11-776A13.4, YR211F11.2, RP11-635O16.1, CCDC102A, OR9S24P, RP11-466F5.4, PABPC1P13, OR4A5, RP11-32P22.1, RP11-210H10__A.1, RP11-56P9.5, CTD-2553L13.7, HSPE1P19, OR51G1, CCNYL3, SFTPC, RNF5P1, RP11-72M10.7, HOXA13, AC152010.1, TAAR9, SMARCE1P4, IGKV1D-22, RP11-1217F2.19,
EFCAB8, RP11-1007J8.1, CTSLP1, RP11-1053O12.1, CXorf65, GFRA2, RP11-738O11.13, RP11-96J19.1, PABPC1P12, RPL7L1P12, AC006987.5, RP11-216P16.7, AL590762.11, GM2AP1, RP4-591B8.3, RP11-293G6__B.8, RP11-113C12.2, BOD1L2, RP11-365H23.1, RP11-361A21.3, RP1-241P17.7, KB-288A10.17, CYP46A4P, RP11-472G23.3, OR12D3,
GLULP3, RP11-5P18.10, EGLN2, CDH22, TMEM100, KIR2DS5, RD3, OR5M5P, RPL36AP35, RP11-1217F2.22, AC007312.3, DRD5P2, KRTAP13-4, CTD-2272G21.2, IGKV1-22, IL2RG, RP11-15E1.6, HMGB3P14, KCNT1, HMGN2P39, RPSAP10, HOXA11, RP11-107C10.1, AP000351.3, CCDC28A-AS1,
OR8U3, BNIP3P36, RP11-94P14.1, RP11-707M1.7, SH2B1, OSBPL9P1, KRT18P64, RP11-754I20.1, MEMO1P4, CELA2B, RPA2P3, DEFB113, RP11-496I2.4, IMPDH1P6, OR5AM1P, METTL15P3, SEMA6D, EFHB, YBX2P1, AC090774.2, EGLN3P1, SPTLC1P4, RP11-735A19.3, ARL2BPP6, RP11-158D2.1,
RP5-1050K3.3, GPRASP3P1, TEX36, IFNA21, RPL35AP21, PDLIM1P2, AC004987.9, EIF2S2P2, CNN2P3, MTCO3P10, CNN2P2, MTND5P6, RP11-30P6.1, RP11-1109M24.12, RP4-777G9.1, RP11-197O8.1, OR4K6P, SLC10A6, AKAP8P1, RP4-785G19.2, MTND4LP7, FUT7, RP11-468N14.1, NKX6-2, OR7E62P,
RP11-152F13.10, ZNF45, RP11-511I11.2, DTX2P1, LRIT1, PDLIM1P3, UBL4B, XTBD1P1, MTND4P4, SYT7, AC006987.6, CFAP77, RP11-626K17.5, MARCHF3, TRADD, RP11-81A1.8, LHCGR, AC128677.3, RP11-44F14.4, RPL7L1P9, KIR2DS1, TRGVB, RP11-466F5.3, TRAPPC2B, CASQ1,
BRD7P4, RP11-79C23.1, HS3ST5, RP11-310H4.6, SYN1, RP11-392A14.9, NPIPB1P, AC002366.3, FOXO4, RP11-1217F2.21, AL590763.16, OSTCP5, RPS4XP12, COLEC11, TYRO3P, SMARCE1P3, CDX4, RP11-493E3.1, BORCS8P1, DTX2, NUDT1, LINC00328-2P, RP11-479A21.1, PCARE, FOLH1B,
RAP1GAP, AP1S2P1, OR2T11, RP11-157L3.11, RP11-989E6.11, ADAM21P1, AC004022.8, PIK3C2B, SPMIP7, MTCYBP29, GRWD1, TRMT112P3, MT1HL1, PABPC1P8, WDR75, RP11-548K12.10, RP11-644F5.12, AC002429.5, PGAP4, RP11-501C14.9, PANK4, TRPV3, SLC23A2, CFL1P3, SBDS,
RP11-822E23.6, KLHL26, FAM90A10, ALOX12P2, ZP3RP, RP11-568G11.4, OR7E122P, NR4A3, TSPYL6, MTATP6P19, AC125634.1, KLF2P2, KARS1P2, RP11-29O6.2, FAM151B, IGLVIVOR22-1, TYW1, ARAF, TBX21, RP11-192C21.3, RPL10AP5, RP11-548K12.3, GOLGA2P3Y, RP11-707O23.5, BAZ2A,
BRME1, RPL21P108, GXYLT1P3, NDUFS5P2, RP11-366M4.14, AC008065.1, MTCYBP32, WBP11P1, RP11-272P10.3, KNOP1P5, CYP2T3P, DCST1, VN1R17P, AL121578.7, RANBP10, RNF19B, SNX18P26, OR5AP1P, ZMYND15, AC073869.2, RP5-1173I20.1, SPATA18, RP13-36G14.3, KRT8P45, OFD1P17
